Organism: Mus musculus
Source: Alliance of Genome Resources disease annotations
Evidence codes: IEA electronic annotation; TAS traceable author statement

Associated genes (1):
- Kctd1 (potassium channel tetramerisation domain containing 1): implicated, TAS (Kctd1<tm1c(EUCOMM)Wtsi>) PMID:38113115 | implicated via orthology, IEA based on KCTD1 (Hsa)

Disease: scalp-ear-nipple syndrome
An ectodermal dysplasia characterized by cutis aplasia of the scalp, breast anomalies that range from hypothelia or athelia to amastia, and minor anomalies of the external ears that has material basis in heterozygous mutation in the KCTD1 gene on chromosome 18q11.2.
Identifier: DOID:0111550
Synonyms: Finlay-Marks syndrome; hereditary syndrome of lumpy scalp, odd ears and rudimentary nipples; SENS; SEN syndrome
Parent terms: is a autosomal dominant disease; is a hypospadias; is a ectodermal dysplasia; is a Muscle Hypotonia
